Organism: Mus musculus (genes given as human orthologs)
Source: Harmonizome dataset Allen Brain Atlas Adult Mouse Brain Tissue Gene Expression Profiles
Set type: tissue
Association: gene-tissue associations by differential expression of gene across tissues
Measurement: gene expression by in situ hybridization

High expression (960):
NFS1, PSMB7, LIPI, TRAPPC1, SACK1E, LCMT2, RHOV, UGCG, PROS1, WNK1, TIMM23, ACADL, TUBB1, EDIL3, UTP3, TRAPPC8, CYBC1, ALG1, MMP27, STRAP, DNTTIP2, CRIPT, ANO10, NDUFC1, PSMA7,
IDH1, MRPL35, MSL1, ACLY, TM2D2, DDX1, G3BP2, NUDT12, SGCB, ABHD12, HSPA9, HECW1, GBF1, SYNC, TMEM126A, CLDND1, S100A10, ITGB1, VPS37B, CALCB, TRMT112, PNRC1, PIP4P2, CLTC, BECN1,
MPHOSPH8, TNK2, SLC38A9, KIF1A, CSNK1D, GALNT12, UFD1, RTKN, POLR2B, NDUFB6, ABCC5, RAB39B, CFAP69, HSPD1, METAP1, CHMP1A, SEMA4F, UNC93A, GYG1, HPS3, DOK1, GGA3, MOB4, HSPB1, C17orf75,
UHMK1, CARD19, PIK3CB, TSPAN17, CCDC81, C9orf72, MORF4L2, CCT6A, NLRP3, NIPSNAP2, DYNLRB1, GPATCH2L, SDHD, LRRC8C, C1orf53, CNR2, BCAS2, BRDT, SUPT3H, PTGES3, ENDOG, PSEN1, FAM135B, TIGAR, MED8,
GPC1, CYTIP, SEM1, PRDM4, POLDIP2, LDLR, ADAM19, CNOT6, METTL26, PALM3, ANO2, FARSB, PARVB, LYPLA1, TRAPPC11, NDUFA9, FGGY, MTMR3, PRCC, SNX32, B4GALT5, LAMTOR1, FGF13, MYH10, TMPRSS11F,
TRAK1, DNAJB7, ANXA5, RABAC1, COG7, LAYN, MPDZ, ATP5MK, ADAMTS6, BMPER, KDM2A, WDR45, CAPN1, COX5A, KIF5A, SERPINA3, ZFC3H1, GABRA6, GOT1, NHS, CACUL1, KANSL2, COA3, DNAJA1, TSPYL5,
CLYBL, FH, NSMCE1, TAF11, SACM1L, SCRN3, SKP2, CISD3, YEATS2, HOXD4, ATP5MF, CDC50A, PSMD2, TAS2R4, UBE4A, PPP1R3F, ANKRD35, DMAC2, SLC34A1, HARS2, PLAA, SLC5A1, HCN1, UROS, TTC39B,
LMX1A, ATP6V0A1, PACRG, PGS1, DNAJC25, RB1CC1, GAS2L1, CDADC1, VSX2, PGAP6, IDH3G, H1-8, FCER1A, EGLN3, NPC1L1, IKZF2, ACBD4, TSLIG1, MORN4, SF3A3, PSMD1, HSPB6, TTC23, TLE5, SLC44A2,
RTL5, PAQR4, HSPB8, LGALS1, BDP1, PDE7A, SLC22A3, COLGALT2, KCNJ14, GRIPAP1, STK32A, ZC2HC1C, SLC45A3, CRAT, MAP4K2, ASCC1, NOX1, WDR7, ELAC2, CHODL, GAN, NEFL, NCOA7, TPI1, ANXA4,
RBMS3, OXA1L, TMEM202, LRRC14, PLEKHB2, UGGT1, RERE, RBM3, MRPS25, PRXL2B, L3HYPDH, SMARCA5, ATP6V1A, UBQLN4, SMAD1, CYP2C9, PTDSS1, RACK1, LAPTM4B, DDX10, TMCO1, MSN, CCDC61, SACK1H, DDOST,
MIER3, HTR2A, SNX22, ESD, STX7, UROD, PPP1R13B, RAB11FIP5, CDC42EP5, CIAPIN1, POU4F1, PGAM1, TFE3, DEXI, RIMS4, VIT, KRT32, SLC7A14, MYOM2, WT1, CNMD, PGK1, PAFAH1B3, COG6, RUNX1,
TTC34, RAB2A, LDHD, PTAFR, LETM1, KIF2A, C5orf15, SYNJ2BP, FASN, HSPA5, WDFY3, TTLL6, JKAMP, CUL9, CPT1A, RERG, TMEM87B, IDH3B, ZC2HC1A, MAB21L2, TLN1, RAPGEF6, MED21, LRP2BP, BTRC,
GCNT3, ADRA1D, ARL5A, DPP9, ANXA2, MRPL54, PDCD2, NDUFB5, CLCN5, TMX2, STK38L, DHRS1, AQR, PRDM10, SLC25A25, FECH, IFT172, USP5, DNAH11, FCF1, MSH6, SQLE, CXCL3, PELI3, PFN4,
ATG4B, LRP1B, SFN, ADAMTSL2, AKAP11, MEIS3, NSDHL, MGAT4A, COG5, DPY19L4, SUSD2, TCHP, P2RX5, TCF19, DPYSL4, ZNF688, ITGA11, NCOA4, FBXL17, LNPK, ORC2, KCNG1, PSMB1, UBXN1, ATMIN,
OCIAD1, ZMAT3, ACTR10, BAZ2B, IRAK3, MCF2, ZW10, A4GALT, ITGA3, TTBK2, ENY2, GRIN3B, USO1, DHX9, MAP2K3, P2RX6, XK, MRPL46, SEMA3D, AGTR2, KLHL15, AHNAK2, KCNA5, CIB2, AVL9,
PIP5KL1, MAP9, DCPS, PPP1R3A, ATP8A2, XCL1, ABT1, IQCH, POLR3B, CYP51A1, F7, CYB5R1, FAM76B, AP1M1, NUDCD3, PSENEN, ADRA1A, BNIP3L, ACYP2, MTBP, TSHZ2, ZNF408, ME1, HDDC2, CTNNBIP1,
UTS2B, CRADD, CSK, SPRYD3, SLA, LMF1, FBXO42, LRRC34, CDA, UCHL1, CIB4, DHX29, VRTN, FOXI1, HS1BP3, COX7B, PTPN18, APOBEC2, SPOPL, SLU7, CIBAR1, DCN, NDUFAF5, TAF12, NFRKB,
NPDC1, CST11, RDX, TSSC4, MCAM, MRPL19, LRRC10B, STC1, SNAP23, TTC21B, GEMIN7, THOC5, DNAI3, FBXW8, LRSAM1, WWP1, MAPK11, GPI, UBR1, IER3IP1, PHB2, SNRPA1, ACSL1, SAE1, MYO18A,
MPPE1, USF2, GMPPB, ADAMTS16, PRPS1L1, IZUMO1R, C2CD2, FXR1, SERPINB2, NOL3, SFMBT2, PPIL1, TUFM, LYRM9, AGO2, SLC18A3, CARMIL2, GALNT15, TIMM22, INSRR, FRS3, DCAF8, RPL12, ZNF474, AURKAIP1,
ACTR1A, HPS6, LRP11, SLC25A46, SEC24C, AQP9, KCNA2, ZFP2, ALKBH2, TBC1D9B, DCTD, ANGPTL1, DGKQ, UBA3, PPP1CA, WFIKKN1, TMEM14A, EXOG, CTTN, SUOX, SCN9A, CEP57, AGBL1, NKAIN3, RUVBL1,
TEDC2, PNPLA7, SLCO6A1, ONECUT2, CEP290, LINGO4, SLC6A15, PGF, EXTL2, NPLOC4, CDKN2B, SNRPD3, SH3BP5L, SNX6, THEM4, OLFM2, TUBGCP6, IFT70A, RNF41, DTNBP1, BANF2, RRM2B, AKAP6, TM9SF4, NDUFAF8,
MAP2, SEC24A, FGFR2, MTF2, ATP6V1H, FIMP1, LNPEP, SAMD3, CCDC32, TNFSF13B, DMXL1, CNST, SELENOV, ISCU, STARD4, EXOC5, EPC1, SEPTIN7, GJA8, TSC22D3, HOXB4, FGF20, PEBP1, RBM44, NUDCD1,
FAM209B, GABRG1, TXNRD1, MED19, CPTP, INSIG1, ABCA7, OPA1, ERICH3, CKLF, SYCE1, PDK4, UBQLNL, MEIOC, CATSPER2, PYGB, GATAD1, CHLSN, MSTO1, SNRPD2, MROH1, KRTCAP2, KCTD10, ADRA2A, ITPR3,
POLR2A, FASTK, GPATCH11, TTLL9, TMIGD1, SORD, HSD17B7, CAPN2, DIP2C, CLCN6, MAP1S, FAM217A, MECR, MAP1B, PRPH, GNG12, TOP2A, PRDM2, SCN8A, MDC1, COL5A3, NCKIPSD, SLC25A31, ANTKMT, NDUFS8,
BMPR1B, COPA, BTBD1, SPINT4, RIOX2, DTD1, ABCD4, CALHM4, FAM217B, UBE3C, PREB, LAD1, ATP10B, PLCE1, NFATC2IP, ALG5, C5AR1, HSPE1, OR5I1, FAU, CEP126, BABAM1, PQBP1, CGNL1, MRPL11,
PNPT1, UBE2N, ABHD8, SETBP1, ELOVL1, FITM2, FBXO27, RELB, DHRS13, CLDN12, DDRGK1, PPP1R21, UIMC1, SLC2A6, LOC100132146, ACOT8, HOXA2, PALLD, MAPRE1, SRP14, CERT1, MRPL39, CBX8, NAA80, TRAPPC3,
SELL, OSTC, GRB14, RPL15, DENND5A, TYW1, RTTN, GINS3, CIP2A, EMC8, WNT8B, MTAP, EFHD1, LMO2, GPATCH2, TOM1L2, ELF3, SNAP91, NCBP2, AKAP12, MRPS18A, BCAS3, PLXNA3, IFT46, NPHP4,
FDFT1, BRMS1L, UBXN7, TMEM163, DYDC2, ACADS, UTP14A, CCL19, NYAP1, PSMD5, RAD18, PCBP3, PGM1, RPH3A, SPRR1A, BPNT2, CRH, LRRIQ4, HCRTR2, NRBP1, CDH17, ABCC10, ISOC1, MSMO1, KEAP1,
MTREX, PRSS38, GPATCH8, PLIN1, PEDS1, RHOA, TIMM8A, PPP2R1B, HLX, MAST4, CPSF2, SLC38A12, ESYT1, MICOS10, RTF2, UBASH3A, VDR, BIVM, ESYT3, HAUS1, WDR81, CAST, RNF20, ABCC2, SCRIB,
PSMD12, RAD52, OGDH, ANKRD55, ASPSCR1, SLC35B1, NLRP2, PEX11B, SLC35B2, GPRIN2, LHX4, TMEM62, CREB1, ARMCX5, SH2D4B, PSMB2, TBL1X, FOXK2, ZNF438, SELENOT, COQ6, PDCD6, GEM, CCDC54, PLK1,
ADIPOR1, TRAF5, SLURP1, TSPAN12, WDHD1, CHIC2, ANKMY1, UBE4B, KRT28, STAR, TLX3, ZNF251, TMF1, NFE2L2, TRIM36, ATP9B, BACH2, ALKBH6, CLASP1, INSL6, FNDC10, ARHGEF17, LRP12, SRPRA, MMAA,
BRSK1, MATCAP2, FLOT2, SLC5A7, RCC2, BAHCC1, RMND5A, EMB, RGS6, IRGM, NUDT14, FDPS, JAK1, ASB2, ADAMTS10, HSPH1, MPZ, LYSET, CAB39, SPATC1L, TXNDC8, F9, PPM1H, LGALS8, SLC35F2,
GPR171, CLMB, NRP1, LAX1, ZNF704, NDUFA3, ENTREP1, MTCH1, ELOVL5, SGPP1, ZNF503, SNX8, IHO1, BEX3, LOC101929469, PGRMC2, HOXB5, GRM6, DNM1L, NPR1, SYCP3, TNPO2, TRAPPC4, BMX, STK4,
RPS28, STX2, BSCL2, MOB3B, GJD2, MAPK12, RTRAF, MAP3K20, COPS9, CMPK2, UBFD1, PLEKHD1, LAPTM4A, RPP30, FMO4, NELFE, ACP1, CNTRL, PIRT, CEP120, CREB3L1, RHAG, WNT7A, DEGS1, PACSIN1,
GTPBP3, IGSF3, SRPRB, PSMB6, METTL27, COPS6, DMXL2, PCYT1A, GDF15, RET, ADAP1, KCNJ16, HDHD2, ACAD9, ACKR1, TMEM192, APLP2, ATP5MF-PTCD1, ODR4, ABCB11, KCNE2, LRRC8E, ELF4, NUDT17, PSMF1,
PAG1, HYAL2, CASQ1, SLC35A3, SLC68A1, GPR150, TAGLN2, LRMDA, SSPOP, CCKAR, REEP1, TPP2, PPP2R2B, TEX264, VDAC3, RALGAPA2, ZNF516, RUFY4, RUVBL2, EPPIN, METTL18, LHX5, FGB, CDR2L, ATG12,
GORASP2, MGAM, STMND1, PPIP5K2, EXOSC3, ACSL4, IL6ST, EIF2S2, SNRNP48, UBAP1, KIF5B, FRRS1, ATE1, FOXD3, COL20A1, TRAF3, TMEM150C, PPIB, C1orf74, CABP7, M6PR, NRCAM, ZNF208, CCDC177, CIAO1,
PDCL3, TADA3, DENND1A, DCTN6, CHMP3, TBC1D19, LEMD3, SAMD10, MYOM3, CD5L, HPCAL1, SNX29, APLNR, KDELR2, ADGRF1, KIF3A, KLHDC10, CACYBP, CCR6, ADAM9, MEP1B, PLD4, SLC49A4, SLC9D1, CFAP418,
OSTN, OSGEPL1, UBE2G2, MAGEE1, NT5M, STAT3, OR2T8, ALOX5, TP53BP2, HADHA

Low expression (628):
MEGF6, TUFT1, POFUT3, ZNF143, KRT13, TERT, RSPH14, RRH, KCNC1, LYRM2, FAM32A, RHOU, PWWP2B, SRRT, TSSK2, CWC27, TMEM116, ELAPOR1, ALG8, SOWAHA, DHX34, SELENOS, ZNF496, NHERF1, HEY2,
VSIG4, NFE2, HLA-A, GATD1, SPMIP5, ZC3H18, ZNF436, RIN1, C1RL, KIF3B, CFAP95, ZFP36, ATF7IP2, MUC20, DYNLRB2, MARK3, LMCD1, MPP2, NEIL3, SEC14L2, CD63, DCAKD, GGA1, CD7, TMEM71,
STAMBP, ZGPAT, SULT1B1, TRIM60, EGR1, IDO2, NOC4L, ACOT2, PDLIM4, FAM167B, AZGP1, CD40, FGG, ARAF, ZGRF1, CASTOR1, E2F7, OR14J1, LSM1, TRIT1, RGL2, UBE2I, UPB1, IP6K3, ZNF275,
CRIP3, MYF6, CPT1B, DENND1C, C1QTNF2, OR1L8, NEUROD2, BCAP29, IKBIP, TEK, LEMD2, IQGAP3, B9D2, CRYBG1, CSPG4, PTPRN2, THAP11, CDK7, KLHL40, KCNK5, RBM34, TNFRSF13C, BMP6, MYLIP, CALHM2,
CCDC110, PAPSS2, IGFBP4, GDPGP1, PSMC3IP, MBOAT2, COL9A2, TMEM174, ZNF692, VCF1, PLCH2, ECHDC1, CDK5R2, CD151, AEBP2, SSH1, TFEB, DGAT2, TDRD3, CTSA, WIPI1, DNASE2B, PLCL2, RAD51B, EIF2AK4,
ANPEP, RCE1, MPRIP, LILRA5, GAS7, MTCL1, C1orf198, RGS8, CCDC198, NAGS, C10orf53, TMC3, DIDO1, SLC39A8, PCED1B, SLC16A11, CPN1, CCDC158, EXOC3L2, CREB3L4, COA5, TAF6L, HSBP1, NHLRC3, MTG2,
THEM5, PLXND1, RAPGEF3, CAND2, DCTN2, MINAR2, POLR1G, NONO, MMADHC, TBC1D16, SMIM24, SERPINA9, ST6GALNAC1, SLC20A2, GRXCR1, ATXN1, FBH1, UPP1, SERPINA7, KCTD13, GRK4, CHDH, LPXN, PPL, PADI6,
GULP1, ZFP28, FOXJ3, DERL1, FBXO43, APBA3, DGKK, BMP15, CDC42SE2, FKRP, APOC4, IGFBP2, SIRT7, FLOT1, ZNF467, DCAF12L2, DLG4, GFRA2, ZNF518B, LRRC2, ACSS1, SIGLECL1, CFB, LYPD1, HOXB1,
SAR1A, SLC25A21, CTDNEP1, C11orf68, NINL, CSN3, LARP4B, LRRK1, ACTL7A, EXD2, UBP1, HSF5, ZMIZ1, DNAJC17, CD3D, CLIP1, PRRT4, NPL, LHPP, ANG, CCDC9, RNF169, CCL25, MSX2, PDZD11,
POGK, CCDC169-SOHLH2, RPL27, TMC8, DHX32, ATF7IP, STXBP4, OAF, TSC2, PXMP2, SF3B3, OLR1, MCCC2, ITPKC, CHD1L, CTDSPL2, HERC6, FTSJ1, ZBTB39, XCR1, SCLY, NDUFAF3, TEX12, BRWD3, AASDH,
RAI2, RSL24D1, PREX1, MED30, ANAPC1, CD6, B3GAT1, FBXO4, GAPVD1, XRCC1, CTC1, OLFML3, MDFI, TRAPPC14, POLR1D, GSDMD, C1R, CDX1, SEMA3F, EEPD1, TBR1, RMI1, PRKCG, HOATZ, ITGBL1,
MYO5C, FERD3L, TIPE2, SMAD7, TBC1D8, LNX2, EIF2AK1, OSBPL10, AGXT, RAPGEFL1, LTV1, CEMIP, ZNF287, MAPK4, FLCN, MAT2A, SLC23A1, AGAP2, CARD6, KBTBD4, NAV2, COQ10B, SLC30A2, TPD52L3, RBM28,
LRRC32, PRSS37, HOMER2, ZC3H12A, CHL1, STK26, KIF16B, CES3, CXXC1, SLC3A1, APIP, JDP2, ACER3, MTARC1, RSPH6A, KIAA1191, DNAJA3, U2AF2, PHLDA1, CPSF4, CIRBP, YPEL2, ETV1, NARF, CALML5,
MCMDC2, RAD9B, KCNIP3, DTX3, HORMAD2, CDHR5, BORCS7, DUSP5, CYP4F12, NXT1, CXCL17, CLPSL2, ANKS1B, ECE1, SUGCT, ISCA1, TAOK1, RAP2A, PPP6R1, EMILIN1, DARS2, TRIM47, MRPL30, TEX13A, TIMMDC1,
ARHGDIB, PAPSS1, LOC100129520, TUB, CYREN, OXCT1, SLC30A4, BROX, OR1N2, SAXO5, USP30, INPP5D, MMP8, QTGAL, AQP3, CCAR2, WDR37, HPSE, DISC1, OCEL1, NLRC3, TBC1D10A, FGFR4, ANKDD1B, CENPB,
SYNE1, SELPLG, DIRAS2, PHTF2, EGR3, RPA3, BPTF, DTX2, HBEGF, METTL25B, C6orf47, SP110, CPOX, AEBP1, SMARCAD1, CBX4, ITGAV, PUS7, GLTPD2, SOX14, CHMP4C, LIPN, SIX2, MAP3K21, CHST9,
MED27, TPD52, TRANK1, AIRIM, ESCO2, UBE2M, MED13, ABRA, PCSK5, RCVRN, MAK16, BLK, CSTPP1, MATR3, FKBP14, TMEM217, ARHGAP33, KCNQ4, MRPL24, POP1, MMP12, STIM1, TRIM44, TAS1R3, TMEM86A,
HSD17B1, PLA2G5, LACTB2, KRT82, PTPN13, ARFGAP3, GBA2, SPEM2, ING2, CTU1, REM2, PTPMT1, CRELD2, TMEM154, BEX4, ROBO4, CHAF1A, GASK1B, IRF2, OBSCN, CNIH4, CLK4, TFDP1, DOLPP1, PIP5K1A,
BRINP1, SLC35G6, AK5, ST3GAL2, CTSE, RIMBP2, PMM2, PCDHB15, MAP3K12, RAD21, EPHA5, RHBDL3, ATP5PD, AVEN, ETV2, ARHGAP6, MACC1, RILPL2, DCLK1, AMBRA1, PDZD8, MED13L, PAK5, TMEM167B, ENG,
PER2, INTS4, TACC3, RFX2, TNFRSF17, CCDC17, ELK4, CIC, TOR3A, RITA1, RNF214, REV1, KRT80, PSD3, MAGI2, CNPPD1, TMEM132A, POLR2D, ACE2, SECISBP2, RASL10A, MAFB, RBM12, RICTOR, RNF25,
SPRED1, EMID1, BTNL2, THBS1, UCHL3, FST, PIGA, RASGEF1A, FOXD2, SPATA2L, SSR3, SETD2, LECT2, SMARCE1, RNF180, ZNF473, TTK, TCF7L2, HRH3, ATP6V0D1, DNMT3L, CDH26, MRPS16, LIAT1, LDB1,
RAB40B, SMYD1, FADD, SACK1G, CASZ1, ATXN7, LDB2, DPPA5, MRC1, MRI1, NPHS1, PCDHGB3, HMGXB4, SLC25A26, SDHC, MRPL16, RAP2B, SFTPD, TMIE, CNTROB, CPXM2, ELP6, LMLN, CHD8, U2SURP,
C3orf70, HSPG2, TRAM1, JPH2, PANK1, METTL5, WDR26, BBS9, PPME1, GPM6A, RPS3, TRDMT1, POMGNT1, OXSM, REG1A, RNF122, PTPN21, DYNC2LI1, CHTF8, MEF2D, RPE, DVL1, EIF4E3, IL24, ATN1,
SH3BP2, KLF3, GLI1, SNRNP70, GNAI1, VASN, ZNF334, XIAP, TRIM55, ZWILCH, ALX4, ZNF383, IRF2BPL, SUZ12, HOXD13, SS18L2, NREP, NR4A3, IFRD1, SLC39A4, TRIM31, PPP6R2, HNRNPDL, TOX3, LGALSL,
TMEM150A, TEX35, ODF1, PPP1R26, SPATA18, USP27X, MPHOSPH6, DPF3, REG3A, TNFRSF18, MORC1, OR52I2, PRXL2A, KLF4, COG2, RCN3, DUSP2, RPL22, GAMT, ZC3H12D, MTMR2, PCDH9, KLHDC9, DES, SOBP,
CENPK, CTNNB1, STARD6

Gene list: periventricular stratum of r9BM
